GO term: regulatory ncRNA-mediated post-transcriptional gene silencing
Species: Sus scrofa
Database: Gene Ontology annotations
Description: A posttranscriptional gene silencing pathway in which regulatory RNAs elicit silencing of specific target genes, either by mRNA destabilization or inhibition of translation.
Identifier: GO:0035194
Synonyms: ncRNA-mediated post-transcriptional gene silencing; posttranscriptional gene silencing by RNA; RNA-dependent post-transcriptional gene silencing; RNA-mediated post-transcriptional gene silencing; RNA-mediated posttranscriptional gene silencing
Parent terms: is a post-transcriptional gene silencing; is a regulatory ncRNA-mediated gene silencing
Child terms with annotated genes: miRNA-mediated post-transcriptional gene silencing (251); piRNA-mediated gene silencing by mRNA destabilization (3)
Aspect: biological process
Evidence codes: IBA biological aspect of ancestor

Genes annotated directly: involved in, IBA (5):
MOV10 HELZ2 HELZ AGO3 AGO2

Further genes annotated to more specific terms (253):
CNOT1, CNOT6, DHX9, EIF4G1, GTSF1, LIMD1, LOC106509069, MIR1, MIR1-2, MIR100, MIR101-1, MIR101-2, MIR103-1, MIR103-2, MIR105-1, MIR105-2, MIR106A, MIR106B, MIR107, MIR10A, MIR10B, MIR122, MIR1224, MIR124-3, MIR1249-1,
MIR124A-1, MIR124A-2, MIR1251, MIR125A, MIR125B-1, MIR125B-2, MIR127, MIR129-2, MIR1296, MIR129A, MIR129B, MIR1306, MIR1307, MIR130A, MIR132, MIR133A-1, MIR133A-2, MIR133A1, MIR133B, MIR135-1, MIR135-2, MIR135B, MIR136, MIR137, MIR138,
MIR138-2, MIR1388, MIR140, MIR141, MIR142, MIR143, MIR144, MIR145, MIR146A, MIR146B, MIR148A, MIR148B, MIR149, MIR150-2, MIR151, MIR151A, MIR152, MIR155, MIR15A, MIR15B, MIR16-1, MIR16-2, MIR17, MIR181A-1, MIR181A-2,
MIR181B-2, MIR181C, MIR182, MIR183, MIR184, MIR186, MIR187, MIR18A, MIR18B, MIR190A, MIR190B, MIR191, MIR1912, MIR192, MIR193A, MIR193B, MIR194A, MIR194B, MIR195, MIR196A-1, MIR196A-2, MIR196A1, MIR196B-1, MIR196B-2, MIR199A-1,
MIR199A-2, MIR199A2, MIR199B, MIR19A, MIR19B-1, MIR19B-2, MIR200B, MIR205, MIR206, MIR208A, MIR208B, MIR20A, MIR20B-1, MIR210, MIR212, MIR214, MIR215, MIR216-1, MIR216-2, MIR217-1, MIR217-2, MIR218-1, MIR218-2, MIR218B, MIR219A,
MIR219A2, MIR219B, MIR224, MIR23A, MIR23B, MIR24-1, MIR24-2, MIR25, MIR26A, MIR26B, MIR28, MIR296, MIR299, MIR29A, MIR29B-1, MIR29B-2, MIR29C, MIR30A, MIR30B, MIR30C-1, MIR30C-2, MIR30D, MIR30E, MIR31, MIR32,
MIR320, MIR323, MIR323A, MIR324, MIR326, MIR328, MIR330, MIR331, MIR335, MIR338, MIR339-1, MIR33B, MIR340-1, MIR340-2, MIR342, MIR345-1, MIR345-2, MIR34A, MIR34C-1, MIR361, MIR363-1, MIR369, MIR370, MIR371, MIR374A,
MIR374B, MIR375, MIR378-1, MIR381, MIR382, MIR383, MIR423, MIR424, MIR425, MIR431, MIR432, MIR450A, MIR450B, MIR450C, MIR451, MIR452, MIR454, MIR455, MIR484, MIR486-2, MIR487B, MIR488, MIR489, MIR490-1, MIR491,
MIR494, MIR497, MIR499, MIR500, MIR503, MIR504, MIR505, MIR542, MIR544A, MIR551A, MIR574, MIR582, MIR592, MIR615, MIR628, MIR652, MIR671, MIR676-1, MIR676-2, MIR7-1, MIR7-2, MIR708, MIR744, MIR761, MIR874,
MIR876, MIR885, MIR9-1, MIR9-2, MIR9-3, MIR92A-1, MIR92A-2, MIR96, MIR98, MIR99A, MIR99B, MIRLET7A-1, MIRLET7A-2, MIRLET7C, MIRLET7D, MIRLET7E, MIRLET7F-1, MIRLET7F-2, MIRLET7G, MIRLET7I, PIWIL1, PIWIL2, TNRC6A, TNRC6B, TNRC6C,
TRIM71, WTIP, XPO5
